protein localization to chromosome, telomeric region
Danio rerio, Gene Ontology annotations

Any process in which a protein is transported to, or maintained at, the telomeric region of a chromosome.

Identifier: GO:0070198
Synonyms: protein localisation to chromosome, telomeric region; protein localization to telomere
Parent terms: is a protein localization to chromosome
Aspect: biological process
Evidence codes: IBA biological aspect of ancestor

Genes annotated directly (3):
- acd (ACD shelterin complex subunit and telomerase recruitment factor): involved in, IBA
- terf2 (telomeric repeat binding factor 2): involved in, IBA
- tnksb (tankyrase, TRF1-interacting ankyrin-related ADP-ribose polymerase b): involved in, IBA
